# hand skeleton

Organism: Mus musculus
Source: Alliance of Genome Resources curated wild-type expression
Aspect: anatomical structure

Genes expressed here (2):
- Hdac4 (histone deacetylase 4): (TS25, RNA in situ) PMID:15990875
- Runx2 (runt related transcription factor 2): (TS25, RNA in situ) PMID:15990875

Further genes annotated to more specific terms (97):
Acot6, Adamts10, Bcl9l, Bmp6, Btbd3, Caly, Camkv, Ccn2, Cenps, Chrdl1, Col10a1, Col27a1, Col2a1, Col9a1, Corin, Crispld1, Cspg4, Cthrc1, Cytl1, Dip2a, Dlx3, E330013P04Rik, Ecm1, Emp3, Enpp2,
Epha2, Erg, Esr1, Fgfrl1, Fibin, Fosl2, Foxc2, Foxf2, Foxp2, Foxq1, Frzb, Gdf5, Gli1, Gli3, Golga2, H2-T22, Haus4, Hoxa11, Hoxa13, Hoxc12, Hoxc13, Hoxd11, Hoxd12, Hoxd13, Ihh,
Ism1, Itpr3, Jdp2, Jun, Lars1, Loxl3, Marchf2, Mir455, Mn1, Myb, Ndrg2, Pcna, Peli2, Podn, Pou3f3, Prickle1, Ptch1, Pth1r, Rspry1, Serinc5, Serpine2, Slc27a1, Slc38a2, Slc38a6, Smad2,
Smad3, Sox5, Sox6, Sox9, Spmip6, Ssr1, Stard3nl, Stc1, Synpo, Tcam1, Tgfbi, Tgif2, Tmc5, Tmem50b, Tox, Trmt10c, Trps1, Tut7, Wscd2, Wwp2, Zfp422, Zfp469

Identifier: EMAPA:32643
Parent terms: part of hand; part of forelimb skeleton
Child terms with annotated genes: carpal bone (13); hand bone (89); metacarpal bone (33)
